cell differentiation involved in metanephros development
Homo sapiens, Harmonizome dataset GO Biological Process Annotations 2015

The process in which relatively unspecialized cells acquire specialized structural and/or functional features that characterize the cells of the metanephros as it progresses from its formation to the mature state. (Gene Ontology, GO_0072202)

Link: http://amigo.geneontology.org/amigo/term/GO:0072202
Set type: biological process

Genes (8):
- CD34 (CD34 molecule)
- LGR4 (leucine rich repeat containing G protein-coupled receptor 4)
- OSR1 (odd-skipped related transcription factor 1)
- PAX2 (paired box 2)
- POU3F3 (POU class 3 homeobox 3)
- STAT1 (signal transducer and activator of transcription 1)
- TCF21 (transcription factor 21)
- WNT4 (Wnt family member 4)
